Organism: Homo sapiens
Source: ChEA3 tissue library, liver
Content: genes co-expressed with the factor in samples of this tissue

Co-expressed genes (300):
ROBO3 PCSK2 ISM1 RP11-627D16.2 SPRR2C COL11A2 LAMP5 KRTAP6-2 CDRT15P2 ARHGAP1 DMP1 CACNA1I LORICRIN LEF1 PTX4 MUCL1 BNIP3P41 OR7E154P MEPE PANX3 CCNQP3 CIMIP2B SPRR2D AC072052.7 RP11-304F15.5
CELF3 KLKP1 SP7 SOST CD8B2 LIPI RIPPLY2 RP11-124G5.2 APCDD1 PPP1R3E CTD-2367A17.1 CYP4F34P RP11-375A20.1 KLK2 IBSP CLEC4GP1 RP11-216P6.2 LRRC3B CTNNA2 RASL11B TBCD RING1 PLA2G6 UBTFL8 AC016727.3
RP11-458I4.2 ALX4 GNG7 WFIKKN2 AC013403.13 TMSB4XP8 CTD-2651B20.2 GABRA1 RAB28P1 CADPS RP1-140J1.4 CTDSP1 SPOCK3 POLM PGM5 GGA1 GAPDHP48 TAB1 TDRD10 LAMC3 SGF29 DMAP1 GABRA4 RP11-788A1.1 RP11-216M21.4
RP11-973N13.5 BRF2 ELN UCKL1 TXLNB CBX7 PHLDB3 IFITM5 CD8B CH17-164J11.1 WASH3P RP11-413E1.2 CYP4F35P RPS26P2 ZNF76 VSNL1 VPS28 KLK15 MIB2 DEPP1 KCNQ4 DCHS2 IGHV3-29 RP11-19N8.3 AC000041.10
SMAD6 GPS1 KRTAP6-3 ASCL5 MADD RP11-261B23.1 AUP1 NPEPL1 FOXRED1 RP11-1037D22.1 TMCO6 DSPP CRTC2 PSMB4 OPN1LW TRMT2A BSNDP2 SERPINF1 NR1H3 FGF20 ATN1 SHANK3 RIIAD1 SLC19A1 SHARPIN
PSMD4 TYK2 TMEM175 VSIG8 STMN4 ZBTB48 ABCD1 CSMD2 HDAC10 RP11-298I3.5 CLK2 NEIL1 AC098831.4 RP11-374M1.9 ABCD1P3 OGN ADCK5 CXXC1 WBP1LP7 PLPP1 ZNF444 CROCC TBC1D17 TOP1MT OR7E157P
INSC LIX1 PNOC IFFO1 CHRNA3 UCP3 CLASRP RFNG MT-ND1 COLEC11 PPIL2 ZNF692 SLC2A4RG AMT LL0XNC01-16G2.1 NFKBIL1 RP5-1115A15.2 HTR1F POLL PQBP1 ZNF672 TMEM143 ACCS CTD-2224J9.4 WIF1
FOXRED2 RP11-507J18.1 STX4 DUS1L CNR1 ECEL1 RP11-215A19.2 DNAJC4 SEMA6C ABCC8 POGZ OR10H5 DPP7 TCEA3 RP11-330M2.3 TNN KRI1 HRC CDRT15L2 COX4I2 TJAP1 RP11-335L23.2 ZFAND2B CTD-3074O7.7 RP11-514P8.6
MMP20 ASTN1 PYCR2 CPQ COQ8A INTS11 CCDC97 CCDC61 COMMD4 ZBTB7C LRRTM1 USP20 INTS15 C1QTNF7 IL11RA ATG13 HEXD RFX1 NECAB3 STK40 AAAS HIRIP3 CALN1 RPL12P30 KLK4
ANAPC2 RNF208 ASPN PRSS56 PARP10 RAB11B PEX14 C1orf35 SLC7A8 MT-ATP6 EEFSEC SLC27A3 CKMT2 TELO2 LRRC45 PHF1 ROGDI TOM1 VIT TAFAZZIN RP11-597M17.3 CCNL2 JAKMIP3 UAP1L1 CASP9
COPS8P2 TNFRSF25 FIBIN SELENBP1 PUF60 ZNF34 CCHCR1 MT-ND2 ARFGAP2 RP11-479A21.1 UBA7 RXFP3 IGHVIII-38-1 LYZL2 GOLGA2P5 PCED1A GRID2IP RECQL5 XAB2 TSNARE1 RP11-613E4.4 PACSIN3 MAU2 UNG TNFRSF14
RNF10P1 GSDMD TMUB1 MTERF4 GATAD2B QTGAL OXER1 ASLP1 SCNN1D GEM FBRSL1 PHF21A CFAP144 MAN1B1 KAT2A FN3KRP LELP1 DDRGK1 PCYT2 CCDC92 ERCC5 DPH1 PRR14 S100A1 NR2E1

Transcription factor: NFYC (nuclear transcription factor Y subunit gamma)
